GO term: cholesterol transport
Species: Macaca mulatta
Database: Gene Ontology annotations
Description: The directed movement of cholesterol, cholest-5-en-3-beta-ol, into, out of or within a cell, or between cells, by means of some agent such as a transporter or pore.
Identifier: GO:0030301
Parent terms: is a sterol transport
Child terms with annotated genes: cholesterol transport involved in cholesterol storage (1); intracellular cholesterol transport (25); cholesterol efflux (20); reverse cholesterol transport (12); cholesterol import (6)
Aspect: biological process
Evidence codes: IBA biological aspect of ancestor; IEA electronic annotation

Genes annotated directly (4):
- APOA2 (apolipoprotein A2): involved in, IBA
- APOB (apolipoprotein B): involved in, IBA; IEA
- STARD3 (StAR related lipid transfer domain containing 3): involved in, IBA; IEA
- STARD3NL (STARD3 N-terminal like): involved in, IBA

Genes annotated directly: involved in, IEA (9):
NPC2, NPC1, LDLR, NPC1L1, VAPA, CETP, CD36, VAPB, MSR1

Further genes annotated to more specific terms (41):
ABCA1 ABCA5 ABCA7 ABCG1 ABCG4 ABCG5 ABCG8 APOA1 APOA4 APOA5 APOC1 APOE APOM DCTN1 GRAMD1A GRAMD1B GRAMD1C LCAT LDLRAP1 LIPG LOC699486 OSBP OSBPL1A OSBPL2 PIP4K2A
RAB7A RELCH SCARB1 SERAC1 SOAT1 SOAT2 STAR STARD4 STARD5 TPCN2 TSKU TSPO2 VPS51 VPS52 VPS53 VPS54
